Cerebral calcification
Homo sapiens, Enrichr library DisGeNET

Set type: genes associated with a disease
Resource: https://www.disgenet.org

Genes (59):
AP1S2, APP, ATP7A, BRAF, CA2, COL11A1, CTC1, CTNNB1, CTSC, DAG1, ERCC1, ERCC2, ERCC5, ERCC6, FAM20C, FGFR1, GCM2, GJA1, KRAS, KRIT1, MGP, MT-CO1, MT-CO2, MT-CO3, MT-ND1,
MT-ND4, MT-ND5, MT-ND6, MT-TF, MT-TH, MT-TL1, MT-TQ, MT-TS1, MT-TS2, MT-TW, OCLN, PAH, PDGFB, PDGFRB, PTCH1, PTCH2, PTH, QDPR, RNASEH2A, RNASEH2C, SC5D, SLC20A2, SLC29A3, SNORD118, SUCLA2,
SUFU, TIMM8A, TINF2, TREM2, TSC1, TSC2, TYROBP, USP18, XPR1
